Pathway: beta-Ureidopropionase Deficiency
Species: Mus musculus
Database: PathWhiz, Enrichment Map gene sets
Identifier: PW000187
Note: members projected from human orthologs

Genes (23):
Nt5c2 Tyms Ak3 Dhodh Tymp Cda Rrm2 Gda Ctps1 Upb1 Itpa Cmpk2 Dpyd Tk1 Cad Dut Dpys Cant1 Upp2 Nme6 Uckl1 Dctd Rrm2b
